Organism: Mus musculus
Source: miEAA, NPInter mature

microRNAs (5):
mmu-miR-1906, mmu-miR-29a-3p, mmu-miR-29b-3p, mmu-miR-29c-3p, mmu-miR-693-3p

microRNA set: Grcc10
